Herpetosiphon aurantiacus: curated Gene Ontology annotations
Source: UniProt-GOA
Evidence codes: EXP inferred from experiment

DNA (cytosine-5-)-methyltransferase activity (molecular function, GO:0003886)
- hgiCIM (Type II methyltransferase M.HgiCI): enables, EXP PMID:1662609

type II site-specific deoxyribonuclease activity (molecular function, GO:0009036)
- hgiCIR (Type II restriction enzyme HgiCI): enables, EXP PMID:1662609
- hgiEIR (Type II restriction enzyme HgiEI): enables, EXP PMID:7607523
- hgiBIR (Type II restriction enzyme HgiBI): enables, EXP PMID:7607523
